Organism: Mus musculus
Source: MSigDB 2026.2.Mm, Mammalian Phenotype Ontology

Members (1120):
Tgfb1, Arl16, Rnaseh2b, Tle5, Kcne3, Ncor1, Dcaf15, Stat5a, Zfp14, Gck, Crkl, Rb1, Ascl1, Ffar4, Lamp1, Fgf23, Aldh1b1, Pex2, Irf1, Rabl3, Phc1, Cd3g, Syngr1, Cxcr4, Glra1,
Il6, Tcf12, Casp14, Jag2, Dusp5, Ndst1, Sgpp2, Alx3, Ces1d, Unc13a, Erap1, Adnp2, Setd5, Spryd4, Tnk1, Xrcc4, Wdr11, Twist2, Cacna2d2, Zfp366, Enpp1, Gprc6a, Kmt2e, Zc2hc1c, Cadm1,
Rhbdf1, Cpe, Bhlhe40, Kitl, Zap70, Oas1c, Lig4, Was, Star, Mmp13, Hoxa5, Marchf3, Zeb1, Qrich1, Abca5, Olfm1, Psmb11, Thap4, Ltbr, Slc25a20, Gcg, Pbx1, Cngb3, Aqp7, Tnfrsf11a,
Wt1, Sec61a1, Or1e32, Mtap, Cys1, Ntrk2, Slc52a2, Rhoh, Cacna1c, Gabpa, Ehd4, Nfkb2, Asb5, Nlk, Fancm, Otx2, Krtap9-5, Asb16, Cdkn1b, Hcfc2, Lepr, Dnmt3b, Hr, Coa5, Tmprss2,
Pip, Ptprc, a, Abcd1, Mgmt, Zfat, Dnajc11, Cdkn2c, Kdelr1, Terb1, Ten1, Mmp20, Brd10, Rnf34, Parp2, Tppp3, Slc30a4, Pnp, Rnf8, Wfs1, Erlin1, Abl1, Ptf1a, Foxc1, Lhx3,
Pole3, Wbp11, Mesd, Cacna1d, Pax2, Aadacl4, Mogs, Slc25a46, Onecut1, Wdr13, Bmp3, Pax8, Adk, Ppargc1a, Crx, Brat1, Fam219a, Plxnd1, Mfng, Eya4, Tle3, Prss54, Ins1, Pcsk5, Dmtf1,
Timm13, Cyrib, Clnk, Trp53, Slc22a6, Ewsr1, Lrig3, Fam53a, Rffl, Irf4, Slc24a4, Fuz, Thbs1, Polb, Mmp15, Ascl5, Apoe, Ccr7, Hivep2, Ubd, Nnt, Gls2, Lhx5, Tkfc, Sgms1,
Igsf1, Bmi1, Gata3, Rpsa, Stk36, Spns2, Brd9, Mir205hg, Tpo, Rassf5, Igf2, Aldh1a2, Cux1, Skida1, Lrfn2, Atg16l1, Col5a3, Ung, Fancg, Six1, Pax6, Clock, Ptprz1, Gsdma3, Six6,
Abca1, Nr3c1, Irs1, Isx, Atr, Prss3b, Tshr, Zfp871, Prf1, Rlim, Il10, Pgr, Adamts3, Cir1, Usp17lc, Tenm4, Minar1, Ctla4, Tyk2, Ace2, Bid, Angpt2, Bmp10, Traf2, Macroh2a2,
Otop1, Armc5, Lrpap1, Prss47, Rap1gds1, Slc2a4, Eya1, Coro1c, Nxn, Dock11, Asb1, Slc19a1, Pcsk2, Dlgap1, Lair1, Rala, Tle4, Esr1, Tsc22d3, Ep300, Cyp1a1, Oprm1, Pax4, Hcls1, Il2rg,
Pglyrp4, Trat1, Runx1, Hoxa1, Prop1, Lhx4, Drd2, Tulp4, Il7, Parg, Kit, Gp2, Mtor, Isl1, Fen1, Sh3pxd2a, Casr, Ptprs, Ap2b1, Hsd17b3, Clec4d, Pparg, Ptgis, Slc20a2, Chtop,
Erbb3, Avpr1a, Dnajb9, Pwwp3a, Bcl11a, Neurod1, Klhl6, Abcc10, Ano2, Gm5148, Gimap3, Gm26330, Fam161b, Ror1, Pik3ca, Akt2, Prlr, Gcgr, Lama5, Babam1, Sgpl1, Nbea, Hnf1a, Prss33, Asl,
Dhrs7b, Ssr2, Abcb9, Spi1, Katnip, Atp1a1, Runx2, Eef1a2, Carmil2, Fam120c, Otp, Traf3, Kifbp, Agpat2, Atf4, Nras, Top2a, Fli1, Hells, Tpx2, Kcnn4, Id3, Soat1, Prdm8, Eya2,
Gpr39, Clec5a, Fam81a, Cul9, Spred1, Ripk1, Cyld, Mbd5, Ccnd3, Dhx35, Atm, Zmpste24, Apbb1ip, Ddx24, Klhl12, Dock1, Ildr2, Man2b2, Lamp2, Slc6a3, Cactin, Hoxc13, Dnase2a, Fbxo25, Carm1,
Tll1, Iqcm, Krt33b, Hk3, Irs2, Glis3, Tgfbi, Fbxw25, Ptpn1, Bag4, Men1, Tcof1, Paupar, Vdr, Psen2, Insr, Gfm2, Pitpna, Apex2, Snrnp40, Thoc1, Tcf7, Cobl, Plppr5, Cacnb4,
Traf6, Ppp2r2a, Stub1, Bag3, Btbd3, Proser2, Shisal1, Cd8b1, Xpnpep1, Pomc, Psma8, Wipf1, Gt(ROSA)26Sor, Ins2, Nckap1l, Jmjd6, Apc, Mief1, Myrip, Tacc3, Hycc1, Odaph, Dab1, Ctsd, Tas2r102,
Grap2, Dmd, Slc15a1, Jak1, Hprt1, Cobll1, Pikfyve, Crebbp, Chd7, Vamp4, Ank1, Slc8a1, Npat, Ism1, Golph3, Ccdc198, Syk, Gadl1, Msi2, Agpat5, Slc26a4, Canx, Rnf5, Churc1, Xrcc6,
Msx1, Ap1g1, Trh, Snd1, Atmin, Atcay, Cd7, Aff1, Sox3, Sh2d3c, Nbn, Garin1a, Esr2, Fbrsl1, Hoxb9, Ttc7, Ankrd49, Trex1, Traf3ip3, Cplane2, Fam124a, Lcn2, Sptbn1, Dvl3, Klk10,
Ghr, Klk11, Hps6, Crip3, Zmynd11, Tcirg1, Slc23a2, Sertad1, Drgx, Itpkb, Mafa, Atp11a, Elk4, Ube2n, Tdp2, Socs1, Smad3, Slc46a2, Stat5b, Odad3, Ets1, Spink13, Il2rb, Top3b, Bmal1,
Trabd2b, Pex7, Fmo3, Npc2, Hesx1, Wnt5a, Pax1, Fbxw18, Fbxo9, Gramd1b, Dtx4, Sidt2, Tpp2, Vegfd, Pik3cb, Lgals9, Lztfl1, Zc3h11a, Prss21, Tg, Rnasel, Fhip2b, Fam32a, Osmr, Krt72,
Slc29a3, Tbx19, Dusp12, Zfp800, Upf3b, Rnf208, Cpap, Ddb1, Tcf7l2, Slc2a2, Fbxw16, Nudcd3, Fah, Rad50, Pigv, Rps27l, Rhobtb1, Pcgf2, Vav2, Dock10, Arfgef3, Hhat, Pik3r1, Itk, Bmerb1,
Snhg14, Irak4, Klf13, Myd88, Pfdn1, Sox14, Nfil3, Akap5, Ccr3, Errfi1, Ccdc80, Tekt1, Rnf148, Aif1l, Fbln1, Aadac, Tpst2, Pura, Pitx1, Mapkapk3, Tcf3, Lamtor4, Stat4, Naa10, Prkcq,
Gdap1, Slc38a5, Nsmf, H13, Pitx2, Nog, Cited2, Manf, Sytl4, Ptpn22, Cyb5r4, Jak3, Rag2, Cga, Manba, Gadd45a, Ubl4b, Eif2ak3, Asphd1, Foxn1, Ddit4l, Nr5a1, H6pd, Pou3f2, Osr1,
Hydin, B2m, Mpv17l, Uox, Alms1, Hmx3, Slc17a8, Foxe1, Zbtb1, Ghrh, Cdk4, Araf, Golt1b, Prox1, Rpl22, Egfr, Atp5f1b, Fas, Egln3, Aim2, E2f4, Cbfb, Cd28, Il15, Gfi1,
Recql4, Tusc2, Pdia6, Kcnh6, Casp3, Gli3, Lrrc17, Adipor2, Thrb, Fgd1, Garin2, Ly6e, Ecscr, Anxa7, Nkx6-1, Abcc4, Zfp36, Glrb, Adamts1, Pole4, H2-Aa, Fgfr2, Hes1, Flcn, Hspg2,
Ccl21a, Prkcd, Polr1b, Fam185a, Vegfa, Megf8, Pgbd1, Fcmr, Rplp1, Rbm4, Rorc, Pten, Gm10851, Card14, Gpc2, Ppm1d, Ctsl, Adrm1, Hhex, Psme4, Rsad1, Sec23b, Rfx4, 1700069L16Rik, Foxp3,
Tub, Pgap1, Npc1, Fbxw20, Dnajc3, Prss48, Phf6, Aire, Chst2, Wnt1, Dmxl2, Tk1, Gnai2, Brd2, Zfp521, Cfd, Ret, Amelx, Cacna1e, Mb21d2, Gcm2, Fus, Vamp2, Prss16, Gnas,
Btbd7, Mmut, Lipe, Rag1, Kif16b, Bcl11b, Ruvbl2, Gal, Nhej1, Crhr1, Lrp11, Nsun2, Nr0b1, Ghrhr, Gin1, Mpl, Acvr1b, Cyp11b1, Rasgrf1, Trp73, Ccnb2, Cfap53, Rasgrp1, Pah, Vax1,
Cdk6, Nkx2-1, Gak, Fstl3, Sim1, Sting1, Ythdf3, Otc, Anxa1, Invs, Prss57, Mbd2, Fgf10, Pax3, Prl, Lat, Neurog3, Col1a1, Ripply3, Il6st, Smad7, Selenbp1, Trappc9, Niban3, Fbn1,
Pdx1, Lcp2, Fbxo7, Arb2a, Fgf20, Slc26a7, Pold1, Ddost, Myb, Upk1a, Ncaph2, Nell1, Notch1, Arid5b, Ikbkg, Camk4, Hsd11b1, Wrn, B9d2, Polg, Tnfrsf8, Lbr, Adh6a, Dagla, Efna5,
Bcl10, Pax9, Spop, Gas2l2, Pknox1, Hhip, Sit1, Prss55, Notch3, Cdkn2a, Chst11, Hephl1, Themis, Arhgap45, Tmem237, Fgf14, Col10a1, Gdf6, Vipr1, Coro1a, Pabir2, Tlr2, Ptpn2, Atl3, Pstpip1,
Marveld2, Serp1, Snai2, 2510009E07Rik, Sel1l, Gdf11, Hsd17b4, Cish, Morc2a, Cimap1b, Bax, Cox6b1, Hormad2, Lrrc8a, Cacybp, Gsx1, Fnip1, Clip2, Akt1, Tnnc1, Alad, Fam227b, Ero1b, Disp1, Stat3,
Fasl, Wnt4, Hectd3, Lama2, Stx7, Trp53bp2, Rbm4b, Ctsb, Lats1, Maml1, Slc38a7, Fads2, Cbx4, Gm15551, Mybphl, Zc2hc1b, Icos, Cd5l, Tnfrsf10b, Sox9, Rpgrip1l, Lmod3, Vgf, Trp53bp1, Cer1,
Pla2g5, Rhag, Nxnl2, G6pc3, B4galt1, Pag1, Avpr1b, Map3k14, Stk26, Cav1, Fyb1, H4c16, Rrm2b, Pgc, Abcc8, AA467197, Krt27, Shprh, E2f6, Tmem74, Tgfb2, Aip, Trim13, Smg9, Arnt2,
Hadh, Vnn3, Acoxl, Ing1, Rc3h1, Ccl28, Arhgap1, Arg2, Wwox, Cd247, Arx, Lrp6, Rapgef3, Brca2, Fshr, Acss3, Gabra5, Kl, E2f1, Pdss1, Scel, Dhtkd1, Pdpk1, Sac3d1, Pik3cg,
Rora, Mcm4, Dclre1c, Cxcr2, Stk4, Arhgap5, Hoxa3, Duox2, Dip2c, Fam167a, Mark2, Klhl1, Scg5, Kbtbd3, Pcsk9, Col4a2, Cops8, Cacna1a, Lck, Sult1a1, Ctf1, Noxa1, Cyp27b1, Ikzf1, Cyp11b2,
Insm1, Ctc1, Cabin1, Marveld3, Ryr2, Alk, Atg5, Apobec1, Mrgprb2, Ece1, Capza2, Prkch, Cycs, Rpap3, Ccdc6, Dnai3, Afmid, Col5a2, Nfkbia, Krt1, Tnfsf11, Nfatc2, Tnf, Sp4, Fancc,
Relb, Ldlr, Mc2r, Socs7, Lta, Kiss1r, Csf1, Cmip, Tmem248, Elavl1, Card11, Ak7, Pcsk1, Serpini2, Hax1, Garin1b, Bcl2, Psph, Nkx2-2, Il7r, Sp3, Insl5, Wdhd1, Tet2, Cfap161,
Asah1, Rnf168, Fos, Mir375, Mpg, Lyn, Hipk3, Slc30a10, Hnf4a, Pdik1l, Ubtf, Thra, Pclaf, Foxh1, Stx1b, Psmb10, Rps6, Tlr3, Gh, Cyp27a1, Ccr9, Ids, Cdkn1c, Naa25, Gfi1b,
Kat6a, Catsper3, Lmna, Crh, Prss12, Sox10, Patz1, Actn4, Whrn, Lipa, Dad1, Ddr2, Rras2, Smpd3, Fbxw9, Trabd, Fubp1, Trappc10, Pttg1, Calb1, Tyro3, Cd3e, Pth, Slc5a5, 4933434E20Rik,
Ppp3cb, Alpl, Mllt6, Csf2, Krt34, Spata31f3, Sstr5, Rims2, Pdgfrb, Mir184, Prmt7, Pthlh, Gulo, Rassf2, Pex13, Chuk, Nfat5, Hmga2, Mdc1, Nfe2l2, Tsc1, Ednra, Rps6kb1, Tespa1, Tomm5,
Prss35, Btbd18, Itgb6, Dhx8, Cyp11a1, Vav1, Adamts2, Fes, Ttc9, Prrc2b, Sh2b1, Acd, Atxn2, Prkdc, Sox2, Satb1, Il13ra1, Gtf2ird1, Parl, Ptcra, Lrp2, Tcaf2, Cckbr, Pkd1, Rpl27a,
Bbs12, Il3, Krt33a, Bbs5, Kmt2b, Naa38, Egr1, Tbx1, Phf20, Tmem35a, Lhcgr, Syt1, Atp6v1b2, Gimap5, Hmga1, Mrap, Chgb, Rfx5, Tent2, Bok, Ifng, Fzd9, Cd2ap, Mdm2, Gpr83,
Inpp5d, Adamts6, Lep, Nfam1, Sall3, Htra2, Adam19, Krtap7-1, Tgm2, Foxd1, Lcat, Asxl1, Cd38, Hnf1b, Ptpn6, Rnf223, Pdgfra, Bad, Twsg1, Fat3, Dach1, Xrcc5, Mnx1, Bcl6, Ncoa5,
Foxi3, Dck, Elovl6, Fgf8, Tnfrsf25, Bmp4, Ppp4r3b, Pth1r, Cbl, Nuggc, Lgr6, Pou1f1, Jarid2, Atf3, Tnfsf10, Meis3, Chrd, Braf, Tbata, Nnat

Set: MP_ABNORMAL_ENDOCRINE_GLAND_MORPHOLOGY
any structural anomaly of any of the glands of the endocrine system that secrete their products directly into the circulatory system rather than through a duct
Exact source: MP:0013560
